podocin
Homo sapiens, Harmonizome dataset GeneRIF Biological Term Annotations

Set type: biological term
Association: gene-biological term associations from literature-supported statements describing functions of genes
Measurement: association by literature curation

Genes (9):
ACTN4 ARRB2 CD2AP LMX1B NPHS1 NPHS2 PODXL SH3KBP1 SYNPO
